Organism: Homo sapiens
Source: DisGeNET, all sources
Class: Laboratory Procedure

Score 0.1 to 0.3 (9):
CYP19A1, SOX5, IL1R2, MPDU1, RUVBL2, SENP3, SYNE3, GLDN, SENP3-EIF4A1

Disease: Follicle stimulating hormone measurement
UMLS: C0202022
